Drug targets in DrugBank (Homo sapiens), drug, status and target genes

Norethynodrel (approved): SHBG, ESR1, AR
Phenolphthalein (approved, withdrawn): SHBG, NR1I2, NR1I3, UGT1A9, ESR1
Quercetin (experimental): SHBG, ATP5F1A, ATP5F1B, CSNK2A1, ATP5F1C, ESR1, ESR2, HCK, UBA1, PIK3CG, NR1I2, AHR, NQO2, UGT3A1, LPCAT2, LPCAT1, CEBPB, SF3B3, RUVBL2, HIBCH, HSPA2, EIF3F, STK17B, ACTB, PIM1, CSNK2B, CYP1B1, HSP90AA1, STAT3, CBR1
Toremifene (approved): SHBG, ESR1
Zeranol (experimental): SHBG, ESR1
5-hydroxymethyl-5,6-dihydrofolic acid (experimental): SHMT1
Triglu-5-formyl-tetrahydrofolate (experimental): SHMT1
Cutamesine (status not stated): SIGMAR1
Dimemorfan (experimental): SIGMAR1
Noscapine (approved): SIGMAR1
SRT-2104 (status not stated): SIRT1
Selisistat (experimental): SIRT1
Cambinol (experimental): SIRT2, SIRT5, SIRT1
2'-O-Acetyl Adenosine-5-Diphosphoribose (experimental): SIRT5
Adenosine-5-Diphosphoribose (experimental): SIRT5, EEF2, GAPDH, SIRT3
(2S)-2-(1H-indol-3-yl)hexanoic acid (experimental): SKP1
(2S)-2-(1H-indol-3-yl)pentanoic acid (experimental): SKP1
(2S)-8-[(tert-butoxycarbonyl)amino]-2-(1H-indol-3-yl)octanoic acid (experimental): SKP1
1-naphthaleneacetic acid (experimental): SKP1
Elotuzumab (approved): SLAMF7
Bulevirtide (approved): SLC10A1
Elobixibat (status not stated): SLC10A2
Linerixibat (status not stated): SLC10A2
Maralixibat (approved): SLC10A2, SLC10A1
Odevixibat (approved): SLC10A2
Volixibat (experimental): SLC10A2
Ferric maltol (approved): SLC11A2, ITGB3
Chlorthalidone (approved): SLC12A1, CA1
Piretanide (approved): SLC12A1
Torasemide (approved): SLC12A2, SLC12A1
Chlorothiazide (approved): SLC12A3, CA2, CA1
Metolazone (approved): SLC12A3
Polythiazide (approved): SLC12A3
Quinethazone (approved): SLC12A3, SLC12A2, CA2, SLC12A1, CA1
Potassium chloride (approved, withdrawn): SLC12A6, SLC12A7, SLC12A4, SLC12A5, SLC12A2, SLC12A1
Benzylpenicillin (approved): SLC15A1, SLC15A2, SLC22A8
Ceftriaxone (approved): SLC15A1, SLC22A11, SLC22A8, SLC22A6
Oxacillin (approved): SLC15A1, SLC15A2
Phenoxymethylpenicillin (approved): SLC15A1
Pyruvic acid (approved, nutraceutical): SLC16A1, PKLR, AGXT2, ABAT, PDHB, PKM, PC, CA4, SLC16A6, SLC16A7, SLC16A8, SLC16A2, SLC16A3, SLC16A4, SLC16A5
